GO term: regulation of ventricular cardiac muscle cell action potential
Species: Mus musculus
Database: Gene Ontology annotations
Description: Any process that modulates the frequency, rate or extent of action potential creation, propagation or termination in a ventricular cardiac muscle cell contributing to the regulation of its contraction. This typically occurs via modulation of the activity or expression of voltage-gated ion channels.
Identifier: GO:0098911
Parent terms: is a regulation of cardiac muscle cell contraction; is a regulation of cardiac muscle cell action potential
Regulates: regulates ventricular cardiac muscle cell action potential
Child terms with annotated genes: negative regulation of ventricular cardiac muscle cell action potential (1)
Aspect: biological process
Evidence codes: IEA electronic annotation; IMP mutant phenotype; ISO sequence orthology; ISS sequence or structural similarity

Genes annotated directly (3):
- Cacna1c (calcium channel, voltage-dependent, L type, alpha 1C subunit): involved in, ISS; ISO
- Cav1 (caveolin 1, caveolae protein): involved in, IMP PMID:25017399
- Dlg1 (discs large MAGUK scaffold protein 1): involved in, IMP PMID:25447080

Genes annotated directly: involved in, IEA; ISO (8):
Ctnna3, Dsc2, Dsg2, Dsp, Jup, Pkp2, Ryr2, Trpm4

Further genes annotated to more specific terms (1):
Bin1
